# IL12B

Organism: Homo sapiens
Source: miEAA, miRTarBase mature

microRNAs (7):
- hsa-miR-103b
- hsa-miR-16-5p
- hsa-miR-3614-3p
- hsa-miR-4284
- hsa-miR-4705
- hsa-miR-6511a-3p
- hsa-miR-6511b-3p
